microRNA set: GO0051001 negative regulation of nitric oxide synthase activity
Species: Homo sapiens
Database: miEAA, miRWalk GO mature

microRNAs (6):
hsa-miR-124-3p, hsa-miR-193b-3p, hsa-miR-769-5p, hsa-let-7b-5p, hsa-miR-16-5p, hsa-miR-615-3p
